Organism: Homo sapiens
Source: Probes & Drugs

Targets (4):
- AMPC: biochemical pActivity 5.8
- KMT2A (lysine methyltransferase 2A): biochemical pActivity 5.9
- NPC1 (NPC intracellular cholesterol transporter 1): biochemical pActivity 5.45
- RAB9A (RAB9A, member RAS oncogene family): biochemical pActivity 5.7

Compound: WAY-325267
